# transcription termination site sequence-specific DNA binding

Organism: Gallus gallus
Source: Gene Ontology annotations
Aspect: molecular function
Evidence codes: IBA biological aspect of ancestor; IEA electronic annotation

Binding to a sequence of DNA that promotes termination by RNA polymerase. The transcribed region might be described as a gene, cistron, or operon.

Genes annotated directly (2):
- XRN2 (5'-3' exoribonuclease 2): enables, IEA
- SETX (senataxin): enables, IBA; IEA

Identifier: GO:0001147
Parent terms: is a transcription cis-regulatory region binding
